Organism: Homo sapiens
Source: Harmonizome dataset GWASdb SNP-Phenotype Associations
Set type: phenotype
Association: gene-phenotype associations by manual GWAS curation
Measurement: genetic association by data aggregation from genome-wide association and other genetic association studies

Genes (40):
- CBX7 (chromobox 7)
- DNAH11 (dynein axonemal heavy chain 11)
- CDCA7L (cell division cycle associated 7 like)
- MYNN (myoneurin)
- CCND1 (cyclin D1)
- PSORS1C1 (psoriasis susceptibility 1 candidate 1)
- ULK4 (unc-51 like kinase 4)
- LRRC34 (leucine rich repeat containing 34)
- DTNB (dystrobrevin beta)
- LRRC31 (leucine rich repeat containing 31)
- TNFRSF13B (TNF receptor superfamily member 13B)
- LRRIQ4 (leucine rich repeats and IQ motif containing 4)
- PSORS1C2 (psoriasis susceptibility 1 candidate 2)
- PPT2 (palmitoyl-protein thioesterase 2)
- POU5F1 (POU class 5 homeobox 1)
- DIO1 (iodothyronine deiodinase 1)
- MED24 (mediator complex subunit 24)
- CDH12 (cadherin 12)
- LCOR (ligand dependent nuclear receptor corepressor)
- CDH13 (cadherin 13)
- ANKRD11 (ankyrin repeat domain 11)
- POLQ (DNA polymerase theta)
- MXI1 (MAX interactor 1, dimerization protein)
- APOBEC3H (apolipoprotein B mRNA editing enzyme catalytic subunit 3H)
- CCHCR1 (coiled-coil alpha-helical rod protein 1)
- PHF2P1 (PHD finger protein 2 pseudogene 1)
- SLC44A4 (solute carrier family 44 member 4)
- ILF2 (interleukin enhancer binding factor 2)
- TCF19 (transcription factor 19)
- ARMC9 (armadillo repeat containing 9)
- AKAP7 (A-kinase anchoring protein 7)
- TNKS (tankyrase)
- TSBP1 (testis expressed basic protein 1)
- HERC2 (HECT and RLD domain containing E3 ubiquitin protein ligase 2)
- GPSM3 (G protein signaling modulator 3)
- BAG6 (BAG cochaperone 6)
- MECOM (MDS1 and EVI1 complex locus)
- ABHD16A (abhydrolase domain containing 16A, phospholipase)
- NOTCH4 (notch receptor 4)
- C6orf47 (chromosome 6 open reading frame 47)

Set: multiple myeloma
A myeloma that is located_in the plasma cells in bone marrow. (Human Disease Ontology, DOID_9538)
Link: http://jjwanglab.org/gwasdb/gwasdb2/gwasdb2/go_trait/HP:0006775
